Salmonella infections
Homo sapiens, DisGeNET, all sources

UMLS: C0036117
Class: Disease or Syndrome

Score below 0.1, mostly text-mined (96):
- SPI1 (Spi-1 proto-oncogene)
- TNF (tumor necrosis factor)
- IFNG (interferon gamma)
- IL1B (interleukin 1 beta)
- IL12RB1 (interleukin 12 receptor subunit beta 1)
- TLR4 (toll like receptor 4)
- IL23A (interleukin 23 subunit alpha)
- NLRC4 (NLR family CARD domain containing 4)
- ACTB (actin beta)
- PARP1 (poly(ADP-ribose) polymerase 1)
- CASP1 (caspase 1)
- IL12B (interleukin 12B)
- IL15 (interleukin 15)
- IL18 (interleukin 18)
- RIPK3 (receptor interacting serine/threonine kinase 3)
- HAMP (hepcidin antimicrobial peptide)
- HDAC11 (histone deacetylase 11)
- ADAR (adenosine deaminase RNA specific)
- ALPL (alkaline phosphatase, biomineralization associated)
- CALCA (calcitonin related polypeptide alpha)
- MS4A1 (membrane spanning 4-domains A1)
- CD38 (CD38 molecule)
- CEBPB (CCAAT enhancer binding protein beta)
- ABCC2 (ATP binding cassette subfamily C member 2)
- DEFB1 (defensin beta 1)
- DEFB4A (defensin beta 4A)
- EPO (erythropoietin)
- CXCR3 (C-X-C motif chemokine receptor 3)
- CFH (complement factor H)
- HSPA4 (heat shock protein family A (Hsp70) member 4)
- HSPA8 (heat shock protein family A (Hsp70) member 8)
- IFN1@ (interferon, type 1, cluster)
- IL2 (interleukin 2)
- CXCL8 (C-X-C motif chemokine ligand 8)
- IL9 (interleukin 9)
- IL17A (interleukin 17A)
- INSRR (insulin receptor related receptor)
- ITGAE (integrin subunit alpha E)
- ITGAM (integrin subunit alpha M)
- RPSA (ribosomal protein SA)
- LBP (lipopolysaccharide binding protein)
- SMAD2 (SMAD family member 2)
- SMAD7 (SMAD family member 7)
- MUC2 (mucin 2, oligomeric mucus/gel-forming)
- MYD88 (MYD88 innate immune signal transduction adaptor)
- NCAM1 (neural cell adhesion molecule 1)
- NT5E (5'-nucleotidase ecto)
- MAPK1 (mitogen-activated protein kinase 1)
- PSMD7 (proteasome 26S subunit, non-ATPase 7)
- PTEN (phosphatase and tensin homolog)
- PTGS2 (prostaglandin-endoperoxide synthase 2)
- RASA1 (RAS p21 protein activator 1)
- RGS2 (regulator of G protein signaling 2)
- SNX1 (sorting nexin 1)
- STAT3 (signal transducer and activator of transcription 3)
- SULT1A1 (sulfotransferase family 1A member 1)
- EZR (ezrin)
- VIM (vimentin)
- TRPV1 (transient receptor potential cation channel subfamily V member 1)
- AXIN1 (axin 1)
- TP63 (tumor protein p63)
- RIPK1 (receptor interacting serine/threonine kinase 1)
- CLDN2 (claudin 2)
- ARHGEF2 (Rho/Rac guanine nucleotide exchange factor 2)
- OPTN (optineurin)
- RABEPK (Rab9 effector protein with kelch motifs)
- LILRB2 (leukocyte immunoglobulin like receptor B2)
- LANCL1 (LanC like glutathione S-transferase 1)
- IFITM3 (interferon induced transmembrane protein 3)
- YAP1 (Yes1 associated transcriptional regulator)
- KAT5 (lysine acetyltransferase 5)
- PDPN (podoplanin)
- EBNA1BP2 (EBNA1 binding protein 2)
- LILRB4 (leukocyte immunoglobulin like receptor B4)
- IL24 (interleukin 24)
- TRIM32 (tripartite motif containing 32)
- NT5C2 (5'-nucleotidase, cytosolic II)
- MPRIP (myosin phosphatase Rho interacting protein)
- SUMF2 (sulfatase modifying factor 2)
- SLC40A1 (solute carrier family 40 member 1)
- FOXP3 (forkhead box P3)
- UCHL5 (ubiquitin C-terminal hydrolase L5)
- CYRIB (CYFIP related Rac1 interactor B)
- KRT20 (keratin 20)
- ATG16L1 (autophagy related 16 like 1)
- PERP (p53 apoptosis effector related to PMP22)
- NOD2 (nucleotide binding oligomerization domain containing 2)
- ASRGL1 (asparaginase and isoaspartyl peptidase 1)
- TMUB1 (transmembrane and ubiquitin like domain containing 1)
- IL23R (interleukin 23 receptor)
- CLEC12A (C-type lectin domain family 12 member A)
- ARMH1 (armadillo like helical domain containing 1)
- MIR155 (microRNA 155)
- MIR27B (microRNA 27b)
- DEFB4B (defensin beta 4B)
- H3P28 (H3 histone pseudogene 28)
